Organism: Homo sapiens
Source: Probes & Drugs

Targets (9):
- CYP2C19 (cytochrome P450 family 2 subfamily C member 19): biochemical pActivity 6.1
- CYP2C9 (cytochrome P450 family 2 subfamily C member 9): biochemical pActivity 5.9
- CYP2D6 (cytochrome P450 family 2 subfamily D member 6 (gene/pseudogene)): biochemical pActivity 4.9
- CYP3A4 (cytochrome P450 family 3 subfamily A member 4): biochemical pActivity 5.3
- KMT2A (lysine methyltransferase 2A): biochemical pActivity 4.4
- LEF: biochemical pActivity 5.4
- MEN1 (menin 1): biochemical pActivity 4.4
- RECQL (RecQ like helicase): biochemical pActivity 5.55
- TP53 (tumor protein p53): biochemical pActivity 4.6

Compound: AY 9944
